Organism: Homo sapiens
Source: Harmonizome dataset GWASdb SNP-Disease Associations
Set type: disease
Association: gene-disease associations by manual GWAS curation
Measurement: genetic association by data aggregation from genome-wide association and other genetic association studies

Genes (136):
MSH5, CFB, TSBP1, STAT4, HLA-DRA, TNXB, HLA-DQA1, ITGAM, HLA-DQB2, TNPO3, TNFAIP3, GPR19, UBE2L3, CD80, RASGRP3, BLK, BLTP3A, CDKN1B, WDFY4, LOC100506023, ILRUN, SLC15A4, ETS1, XKR6, ITGAX,
BANK1, PXK, ARID5B, KIAA0319L, PHRF1, FAM167A-AS1, LRRC18, TNIP1, LYN, IRF5, AFF1, LRMDA, ELF1, NOTCH4, UQCC2, CREBL2, JAZF1, HIP1, MUC22, CLDN10, C2, APOM, IL12RB2, WHR1, NMNAT2,
SCUBE1, ATG5, ICA1, SAMD9L, CD247, ANKS1A, CLEC16A, ZSCAN26, AVEN, ZNF112, MUC21, LAMC2, LINC00305, FCGR2A, GRB2, CLCA1, BANP, MACROD2, DLG2, RAMP1, CNTNAP2, ITPR3, BBS5, LEF1, GRK4,
YDJC, AUH, UPK1B, DPH2, ABCC9, STPG2, TTC7A, NTNG2, SLC29A3, RHPN2, TMTC1, PDE4B, ANKRD44, ANXA6, ITPR1, TCF19, LY6G6C, APOBEC4, ZSCAN31, POLR1H, IKZF3, OR4A15, SEZ6L2, MOB3B, NEGR1,
BTN2A1, NAALADL2, TMC2, HSPA1B, PGBD1, SKIC2, HCG9, HECW1, SRCIN1, PRRC2A, CYP1B1, EHMT2, PLXNA4, ADARB2, MUCL3, RNF39, SORCS2, PUM1, PVT1, CTNNA3, TSPAN11, VWA7, PPM1H, HIC2, PLCB1,
ARPC5, LPAR1, AVL9, LRRC20, PALM2AKAP2, VSIG2, TMEM39A, IP6K3, RSBN1, SOX5, MCAT

Gene list: lupus erythematosus
Link: http://jjwanglab.org/gwasdb/gwasdb2/gwasdb2/go_trait/DOID:8857
